Organism: Rattus norvegicus
Source: Alliance of Genome Resources disease annotations
Evidence codes: IEA electronic annotation

Associated genes (1):
- Fgf16 (fibroblast growth factor 16): implicated via orthology, IEA based on FGF16 (Hsa)

Disease: syndactyly type 8
A syndactyly characterized by isolated fusion of the fourth and fifth metacarpals that has material basis in hemizygous or homozygous mutation in the FGF16 gene on chromosome Xq21.1.
Identifier: DOID:0111813
Synonyms: fusion of metacarpals 4 and 5; Metacarpal 4 5 Fusion; MF4
Parent terms: is a X-linked recessive disease; is a syndactyly; is a Congenital Hand Deformities
